# FLT1

Organism: Homo sapiens
Source: miEAA, NPInter mature

microRNAs (54):
hsa-miR-186-3p hsa-miR-3147 hsa-miR-500b-5p hsa-miR-1323 hsa-miR-1910-5p hsa-miR-96-3p hsa-miR-144-3p hsa-miR-942-5p hsa-miR-1258 hsa-miR-106a-3p hsa-miR-34b-3p hsa-miR-28-3p hsa-miR-574-3p hsa-miR-3158-3p hsa-miR-187-3p hsa-miR-3121-3p hsa-miR-3171 hsa-miR-323a-3p hsa-miR-630 hsa-miR-204-5p hsa-miR-93-3p hsa-miR-635 hsa-miR-524-3p hsa-miR-3139 hsa-miR-4282
hsa-miR-4266 hsa-miR-508-3p hsa-miR-146a-3p hsa-miR-1470 hsa-miR-211-5p hsa-miR-3145-3p hsa-miR-501-3p hsa-miR-605-5p hsa-miR-362-3p hsa-miR-548l hsa-miR-27a-3p hsa-miR-3168 hsa-miR-370-3p hsa-miR-500a-3p hsa-miR-548c-3p hsa-miR-138-2-3p hsa-miR-122-3p hsa-miR-548n hsa-miR-622 hsa-miR-520d-3p hsa-miR-188-3p hsa-miR-629-3p hsa-miR-146b-3p hsa-miR-412-3p hsa-miR-539-5p
hsa-miR-103a-2-5p hsa-miR-708-3p hsa-miR-148a-3p hsa-miR-3065-3p
